Organism: Canis lupus familiaris
Source: Gene Ontology annotations
Aspect: cellular component
Evidence codes: IBA biological aspect of ancestor; IEA electronic annotation; ISS sequence or structural similarity

Genes annotated directly (5):
- A0A8I3P4C0: part of, IEA
- A0A8I3S9X7: part of, IEA; IBA
- A0A8I3PBG7: part of, IEA; IBA
- SNRPF (small nuclear ribonucleoprotein polypeptide F): part of, IEA
- CLNS1A (chloride nucleotide-sensitive channel 1A): part of, IEA; IBA; ISS

Genes annotated directly: part of, IBA (4):
A0A8I3MN89, A0A8I3P279, SNRPD2, SNRPE

Genes annotated directly: part of, IBA; IEA (4):
A0A8I3N3I9, A0A8I3P431, A0A8I3PBR0, A0A8I3Q9G0

GO term: pICln-Sm protein complex
A protein complex that contains pICln (CLNS1A) and several Sm proteins, including SmD1, SmD2, SmE, SmF, and SmG.
Identifier: GO:0034715
Synonyms: 6S pICln complex
Parent terms: is a Sm-like protein family complex; part of cytoplasm
